Organism: Sus scrofa
Source: Gene Ontology annotations
Aspect: cellular component
Evidence codes: IBA biological aspect of ancestor; IDA direct assay; IEA electronic annotation; ISS sequence or structural similarity

Genes annotated directly (5):
- INA (internexin neuronal intermediate filament protein alpha): located in, IEA
- LDLRAP1 (low density lipoprotein receptor adaptor protein 1): located in, IEA
- NEFH: is active in, IBA | located in, IDA PMID:8634266
- NEFL: located in, IDA PMID:3920075; IDA PMID:8634266; IEA; ISS
- NRP1 (neuropilin 1): located in, IEA

GO term: neurofilament
A type of intermediate filament found in the core of neuronal axons. Neurofilaments are heteropolymers composed of three type IV polypeptides: NF-L, NF-M, and NF-H (for low, middle, and high molecular weight). Neurofilaments are responsible for the radial growth of an axon and determine axonal diameter.
Identifier: GO:0005883
Synonyms: type IV intermediate filament
Parent terms: is a intermediate filament; part of cytoplasm
